Disease: Seckel syndrome 8
Species: Mus musculus
Database: Alliance of Genome Resources disease annotations
Description: A Seckel syndrome that has material basis in homozygous mutation in the DNA2 gene on chromosome 10q21.
Identifier: DOID:0070009
Synonyms: SCKL8; Seckel syndrome type 8
Parent terms: is a Seckel syndrome
Evidence codes: IEA electronic annotation

Associated genes (1):
- Dna2 (DNA replication helicase/nuclease 2): implicated via orthology, IEA based on DNA2 (Hsa), DNA2 (Sce)
